# positive regulation of triglyceride catabolic process

Organism: Danio rerio
Source: Gene Ontology annotations
Aspect: biological process
Evidence codes: IBA biological aspect of ancestor; IEA electronic annotation

Any process that increases the frequency, rate, or extent of the chemical reactions and pathways resulting in the breakdown of triglyceride.

Genes annotated directly (2):
- abhd5b (abhydrolase domain containing 5, lysophosphatidic acid acyltransferase b): involved in, IBA
- pnpla2 (patatin-like phospholipase domain containing 2): involved in, IEA

Identifier: GO:0010898
Synonyms: positive regulation of triacylglycerol catabolic process
Parent terms: is a regulation of triglyceride catabolic process; is a positive regulation of lipid catabolic process; is a positive regulation of triglyceride metabolic process
Regulates: positively regulates triglyceride catabolic process
